# circadian sleep/wake cycle

Organism: Macaca mulatta
Source: Gene Ontology annotations
Aspect: biological process
Evidence codes: IEA electronic annotation

The cycle from wakefulness through an orderly succession of sleep states and stages that occurs on an approximately 24 hour rhythm.

Genes annotated directly (1):
- BLOC1S6 (biogenesis of lysosomal organelles complex 1 subunit 6): involved in, IEA

Further genes annotated to more specific terms (1):
- HCRTR2 (hypocretin receptor 2)

Identifier: GO:0042745
Parent terms: is a circadian behavior
Child terms with annotated genes: circadian sleep/wake cycle process (1)
